Gene set: CRM1
Species: Saccharomyces cerevisiae
Database: YeastEnrichr library PPI Hubs BioGRID 2018
Set type: interaction partners of the named gene

Genes (796):
DCP1, SLF1, MKK2, TMA22, MPA43, IKI3, RPL7B, UBX6, NUP116, IKI1, KOG1, SEC24, YDR514C, NAT5, RPS14B, LCB2, FMP32, SKG3, CKB1, STE11, SAP155, HLR1, BUL2, SYH1, AMD1,
ATG2, SSB1, MGA1, RQC1, NOP9, SRP72, NMD4, SMC3, MSO1, URK1, PUT3, PRP21, NBP35, IRC6, RNA1, PRP4, NOP13, ARP1, FRS2, REI1, STE7, SNF1, YNG2, MPP10, GLC7,
SNP1, DBF20, ARX1, RPS16B, PWP1, MSW1, MLP2, RPG1, DBP1, SWD2, MRT4, RPS9B, POP2, SEC23, SSK22, FOB1, RTR2, BFR2, SEC16, URE2, NAN1, FUS2, HXK2, TAT1, RPL8A,
APS2, NOP2, CDC24, GCN1, ULP1, AIR2, RPL3, CYK3, DMA2, CTL1, YAP1802, DED1, MED4, GLO3, RPS4B, MED1, DMA1, LTV1, YGR122W, TAF5, URB2, RPB4, NUP49, VPS30, MET8,
NGG1, FDO1, ADA2, DOT6, WHI3, RPC82, POL5, RPS24B, NUP159, HRT3, YBR225W, PBP1, RPS7B, SAM1, SWI1, PAM1, FAL1, BMT6, RPS17B, NUP145, YPL247C, SGF73, MUM2, SHE3, MCM1,
LSM4, DIG1, AGFG1, BUD22, TFC4, RFC2, CKA2, NUP100, MAG2, TIF35, ZTA1, TOR1, RTG1, GBP2, TES1, YRA1, IRS4, DIG2, ATG19, SRP21, RIA1, MED2, PEX7, ZDS1, NUD1,
NAT1, CFT1, CDC27, RIX7, SEC9, SGM1, RPS18B, RPL5, PTI1, NSP1, PBY1, SWI3, SRP14, SFB2, NUP57, RPH1, PAL1, WHI4, APM1, PEP8, CEM1, YAP1, EPL1, SGN1, GPN3,
KRE33, KTI12, TEM1, SNF4, JSN1, CDC23, SIP1, RIO2, SLZ1, YMR265C, CIC1, GCD2, RPL4A, NSR1, DCP2, SET3, NOP4, SBP1, FRS1, RFC3, SUA7, RPS8A, RLM1, UBC8, RKM4,
YPL257W-A, PPZ1, SRO9, FIP1, SRM1, MAK3, RPS4A, YPK1, SRP1, EAF1, ECM25, HRK1, IMP2, TMA16, CUE3, HCS1, BOI1, ICS2, TIF1, RPL8B, CLA4, NAM8, RGC1, BOI2, VPS54,
EAP1, YML119W, PDP3, HRP1, PRP3, YAT1, RPS11B, RIO1, ARP9, HOS3, CHA1, SHE1, RIE1, ELF1, TMA64, SPT3, PTC4, GRH1, RPC19, AKL1, TPM1, RPF2, OCA4, MMS1, NMD2,
UBP7, SBE2, TUS1, LDB19, PRP39, IBD2, RPT6, MAE1, YGR117C, KIN3, RLP7, FKH1, RTG3, EPO1, PKIA, RPS15, RPS1A, YOR385W, SDO1, GTA1, TSR3, PBS2, AAN1, RPS26B, LSB3,
GCN3, SIP2, ENP1, HSC82, CDC15, SSE2, SEC3, RPL17A, PEF1, NIP1, PRP43, RVS161, MRE11, ASK10, DDR48, PGD1, HCR1, YJR084W, RPL32, ASR1, SAP4, MOB2, RTG2, SMY1, RPS5,
EDC3, DBP9, RPL24A, RQT4, SKY1, CAC2, PSP2, BRX1, HCA4, SLH1, DBP5, ERG26, MSB1, ENP2, RPL16A, NOP8, RBA50, YBL081W, STE20, YSC84, RPL9B, SOL1, UTP15, NUP214, SRP54,
STM1, NAM7, RPB7, GCD11, NSA2, FPR4, APL4, NOP12, RPL15A, RPS8B, SMY2, PIG2, ISA1, MAK5, RQC2, ELP6, NAB2, THP3, RAN, DSF2, SAP190, SIS2, CHM7, RRN6, SAE2,
ESP1, ELP4, SAT4, RPB5, HAL5, NBP2, XRN1, MSA2, MAK11, YAK1, PAB1, MCM6, SPC110, RLP24, RTS3, THG1, POR1, PBP2, YPL071C, TLC1, SEC1, APD1, DBR1, SLX9, OCA6,
CAB3, PTC1, SIS1, SKP2, CUS1, ACF4, RFC4, OCA2, UBP3, GID8, ISW1, SOL2, FAU1, SER3, BEM2, PRP46, AIP5, GAL4, RFC1, PRP38, NHP2, ALO1, SSK1, RPT1, RPL2A,
SWT21, CBK1, NOP16, ATG29, SSL1, TUB2, RRN11, NOG1, SPC72, RRP17, NOC4, HAS1, SAS5, RRP14, TFB2, EBP2, RPS6B, TTI2, RPL4B, ISY1, YCR087C-A, APM2, REG1, SCD6, SNF12,
ALB1, ENT5, HOG1, RPS24A, SVL3, CKA1, YAT2, ROD1, YRB1, CST6, YLL032C, SAP185, RPL11B, GAL83, MKS1, REX3, SLA2, REX4, CUS2, KSP1, RPF1, RRP7, PSK2, AAR2, PHO4,
GZF3, UFO1, ESF2, PXP2, SWC4, APM3, ATG12, NUP1, MAK10, RCL1, RPB9, EFG1, PRP19, YMR090W, SKI8, IMD4, VPS8, PRI2, RBP95, HST2, RNA15, HRR25, EBS1, RPL9A, PDH1,
OCA5, RRP3, APS3, INP51, NSE1, RFC5, ESF1, DBF2, BUD27, KIN4, ZRG8, APM4, GLN3, LYS12, NOC3, RTR1, TIF34, BUG1, RAI1, PTK2, RRP36, KRI1, YLR157C-A, TSR1, NOG2,
GTS1, NNF1, CFT2, NUP82, YBR071W, NET1, CMK2, RPL2B, PUF4, KIN2, PSA1, RPL12B, YTM1, GSP1, SND1, ADE16, RPA49, PNO1, APL6, JJJ1, SPA2, HSP104, CAF20, YDR365W-A, TCO89,
GIS1, PRP11, ATG1, GCD1, SAK1, SUP35, YRB2, MIR1, YAP1801, MTW1, SFL1, DIM1, SWI6, PWP2, TAP42, PEA2, DBP3, LST7, NFI1, SPT5, CRT10, SUB1, TUB1, RBG1, PAR32,
PRP45, SSF1, VHS3, YPK3, GFD1, CKB2, NUP42, HPA3, MPT5, ATG11, CAF120, DCC1, PRT1, ROM2, EAF3, PFS2, ROX1, VID24, SEC65, NOP14, OCA1, MSL5, IMD2, ACE2, SUI3,
URB1, NMD3, FUS3, SPT21, LGE1, RPL6A, LCP5, PAH1, BRE5, GTT2, NEW1, REH1, VID28, YAF9, NOP56, YER137C-A, CBF5, TIF3, HSV2, RPS11A, SNI445, RRP8, RPA34, IVY1, VID27,
SNU23, NOC2, HSH155, RCM1, SMI1, UTP9, GPN2, YHR131C, RPL12A, RNQ1, RIM101, IWR1, SAS10, LCD1, NSA1, VHS1, NST1, YCK2, UTR1, IMP3, RPS6A, NOP1, IMP4, RPN11, ECM1,
MUD1, IML1, APL1, RPS13, INP53, NAP1, RPS9A, ATG5, YVH1, GYP1, PRP31, MAK21, ELP2, ACK1, SUI2, OTU2, RPL19A, RPL16B, UTP8, MAK16, PAL2, RPB3, SCD5, ATG13, TAF6,
ARP7, GPB2, GGA2, PEX21, RPS1B, HFI1, ERB1, GPB1, FSH3, RRP15, UPF3, MDS3, YPK2, RTT101, NUP98, TIF6, ENT3, PRP24, RPS20, AFG2, BUD32, RPS22B, PSP1, RRP1, ASC1,
YIL055C, ARD1, YLR108C, SLA1, BUR2, APL3, STP3, RRN7, PEX19, ENT4, VPS5, HRT1, RPL17B, SPP381, YDR239C, RPS3, TIF4632, UTP6, RGL1, PUF3, HOI1, GCD7, ELP3, URA2, MCM4,
BIM1, RNH201, MRX16, DHH1, GCN2, SGD1, APE1, MRS1, HAA1, PAT1, VPS17, RPS0B, NAB6, FRA1, VPS35, SAS2, PRP42, SSD1, TIP41, YBP1, LST4, GIR2, DBP8, EUC1, RPB2,
SIF2, SAS4, RPS7A, BUB2, SIT4, UBC, CEX1, BEM1, TAF11, SHE4, VPS29, DED81, LSM1, LSG1, APS1, PBP4, SNF6, RNH1, MOB1, GCN5, NPA3, INN1, MYO2, LOC1, GVP36,
SIW14, DBP6, SAP1, SIP5, SRP68, RPS18A, NCS6, GCD6, YRB30, UTP21, CAF40, ATG23, APL5, SSB2, ESA1, KRR1, SPT2, RTT103, SPT4, SKA1, RNA14, PAP1, ATG31, TUB3, NOB1,
ADD37, SMU2, NUG1, STE50, RBS1, RVS167, STU2, MNN14, CNM67, FUN12, TIF5, APL2, RTK1, BSP1, MLF3, RPS16A, PML39, PUF2, LAS1, ATG17, VHC1
